# hereditary multiple exostoses

Organism: Danio rerio
Source: Alliance of Genome Resources disease annotations
Evidence codes: IEA electronic annotation; TAS traceable author statement

An exostosis that has material basis in a mutation on the genes EXT1, EXT2 and EXT3 which results in multiple bony spurs throughout a child's growth.

Associated genes (5):
- ext1a (exostosin glycosyltransferase 1a): implicated via orthology, IEA based on EXT1 (Hsa), Ext1 (Mmu), rib-1 (Cel)
- ext1b (exostosin glycosyltransferase 1b): implicated via orthology, IEA based on EXT1 (Hsa), Ext1 (Mmu), rib-1 (Cel)
- ext1c (exostoses (multiple) 1c): implicated via orthology, IEA based on rib-1 (Cel)
- ext2 (exostosin glycosyltransferase 2): implicated via orthology, IEA based on Ext2 (Mmu) | implicated, TAS (to273b) PMID:24628984
- extl3 (exostosin like glycosyltransferase 3): implicated via orthology, IEA based on rib-2 (Cel)

Further genes annotated to more specific terms (3):
pth1r, ptpn11a, ptpn11b

Identifier: DOID:206
Synonyms: Bessel-Hagen disease; diaphyseal aclasis; Familial Exostoses; Familial Exostosis; Hereditary Deforming Chondrodysplasia; Hereditary Deforming Chondrodysplasias
Parent terms: is a autosomal dominant disease; is a exostosis; is a Osteochondromatosis; is a Hereditary Neoplastic Syndromes
Child terms with annotated genes: chondrodysplasia Blomstrand type (1); metachondromatosis (2)
